Organism: Homo sapiens
Source: Enrichr library huMAP
Set type: proteins that physically interact with the named protein or belong to its complex
Resource: http://proteincomplexes.org/

Genes (12):
DDX23, PRPF31, PRPF6, PRPF8, SART1, SF3A1, SF3A3, SF3B2, SNRPE, SNRPF, THOC2, USP39

Set: CD2BP2
